# doxylamine

Organism: Homo sapiens
Source: DSigDB
Evidence: PubChem bioassay activity

Targets (1):
- EHMT2 (euchromatic histone lysine methyltransferase 2): Potency 10.0 uM
